Organism: Homo sapiens
Source: Harmonizome dataset GeneRIF Biological Term Annotations
Set type: biological term
Association: gene-biological term associations from literature-supported statements describing functions of genes
Measurement: association by literature curation

Genes (13):
ALX4, BMP1, BMPR1A, CAT, CD320, GLI3, HOXB2, HOXB4, MSX1, MSX2, MTHFR, SOD2, ZIC3

Gene list: omphalocele
A physical disorder characterized by a defect in the development of the abdominal wall muscles, resulting in the intestines, liver and other organs to remain outside of the abdomen in a sac. (Human Disease Ontology, DOID_0060327)
